SCARNA5 (Homo sapiens): relations recorded in curated interaction databases

SCARNA5 interacts with MOV10 (BioGRID) [PMID 22658674]; RIGI (BioGRID) [PMID 32513696]; SHMT2 (BioGRID) [PMID 22658674]; SIRT7 (BioGRID) [PMID 26867678]; VIRMA (BioGRID) [PMID 29507755].